Disease: PREMATURE OVARIAN FAILURE 24
Species: Homo sapiens
Database: Rat Genome Database disease ontology annotations
Description: This disease is characterized by the development of secondary amenorrhea in the fourth decade of life, with a dearth of antral follicles detected on ultrasound.
Identifier: DOID:9008728
Synonyms: POF24; primary ovarian insufficiency 24
Parent terms: is a Premature Ovarian Failure, Familial
Evidence codes: IAGP association of genotype and phenotype

Genes annotated directly (1):
- SYCP2L (synaptonemal complex protein 2 like): IAGP from ClinVar; IAGP from OMIM; IAGP from ClinVar PMID:25741868
